regulation of lymphocyte apoptotic process
Rattus norvegicus, Gene Ontology annotations

Any process that modulates the occurrence or rate of lymphocyte death by apoptotic process.

Identifier: GO:0070228
Parent terms: is a regulation of leukocyte apoptotic process
Regulates: regulates lymphocyte apoptotic process
Child terms with annotated genes: regulation of B cell apoptotic process (30); negative regulation of lymphocyte apoptotic process (47); positive regulation of lymphocyte apoptotic process (22); regulation of T cell apoptotic process (43); regulation of natural killer cell apoptotic process (1)
Aspect: biological process
Evidence codes: ISO sequence orthology; ISS sequence or structural similarity

Genes annotated directly (1):
- Cd3g (CD3 gamma subunit of T-cell receptor complex): involved in, ISS; ISO

Further genes annotated to more specific terms (75):
- Ada (adenosine deaminase)
- Adam8 (ADAM metallopeptidase domain 8)
- Arg2 (arginase 2)
- Aurkb (aurora kinase B)
- Bax (BCL2 associated X, apoptosis regulator)
- Bbc3 (Bcl-2 binding component 3)
- Bcl10 (BCL10, immune signaling adaptor)
- Birc7 (baculoviral IAP repeat-containing 7)
- Blm (BLM RecQ like helicase)
- Bmp4 (bone morphogenetic protein 4)
- Casp8 (caspase 8)
- Ccl5 (C-C motif chemokine ligand 5)
- Cd24 (CD24 molecule)
- Cd27 (CD27 molecule)
- Cd274 (CD274 molecule)
- Cd44 (CD44 molecule)
- Cd47 (Cd47 molecule)
- Cd74 (CD74 molecule)
- Dock8 (dedicator of cytokinesis 8)
- Efna1 (ephrin A1)
- Fadd (Fas associated via death domain)
- Fcmr (Fc mu receptor)
- Fnip1 (folliculin interacting protein 1)
- Foxp1 (forkhead box P1)
- Gimap8 (GTPase, IMAP family member 8)
- Gpam (glycerol-3-phosphate acyltransferase, mitochondrial)
- Hif1a (hypoxia inducible factor 1 subunit alpha)
- Hsh2d (hematopoietic SH2 domain containing)
- Icam1 (intercellular adhesion molecule 1)
- Ido1 (indoleamine 2,3-dioxygenase 1)
- Il10 (interleukin 10)
- Il2 (interleukin 2)
- Il7r (interleukin 7 receptor)
- Irs2 (insulin receptor substrate 2)
- Jak3 (Janus kinase 3)
- Lgals3 (galectin 3)
- Lgals5 (galectin 5)
- Lyn (LYN proto-oncogene, Src family tyrosine kinase)
- Mif (macrophage migration inhibitory factor)
- Mir106a (microRNA 106a)
- Mir106b (microRNA 106b)
- Mir17 (microRNA 17)
- Mir19b1 (microRNA 19b-1)
- Mir19b2 (microRNA 19b-2)
- Mir20b (microRNA 20b)
- Mir363 (microRNA 363)
- Mir92a1 (microRNA 92a-1)
- Mir92a2 (microRNA 92a-2)
- Mir93 (microRNA 93)
- Myc (MYC proto-oncogene, bHLH transcription factor)
- Nfkbid (NFKB inhibitor delta)
- Noc2l (NOC2-like nucleolar associated transcriptional repressor)
- Ormdl3 (ORMDL sphingolipid biosynthesis regulator 3)
- P2rx7 (purinergic receptor P2X 7)
- Pdcd7 (programmed cell death 7)
- Perp (p53 apoptosis effector related to PMP22)
- Pip (prolactin induced protein)
- Prkcq (protein kinase C, theta)
- Prkd2 (protein kinase D2)
- Ptcra (pre T-cell antigen receptor alpha)
- Pten (phosphatase and tensin homolog)
- Rag1 (recombination activating 1)
- Ripk3 (receptor-interacting serine-threonine kinase 3)
- Rorc (RAR-related orphan receptor C)
- Siglec1 (sialic acid binding Ig like lectin 1)
- Slc39a10 (solute carrier family 39 member 10)
- Slc46a2 (solute carrier family 46, member 2)
- St3gal1 (ST3 beta-galactoside alpha-2,3-sialyltransferase 1)
- Tgfb2 (transforming growth factor, beta 2)
- Tnfrsf4 (TNF receptor superfamily member 4)
- Tp53 (tumor protein p53)
- Tsc22d3 (TSC22 domain family, member 3)
- Vhl (von Hippel-Lindau tumor suppressor)
- Wnt5a (Wnt family member 5A)
- Zc3h8 (zinc finger CCCH type containing 8)
